tRNA 5'-leader removal
Candida tropicalis MYA-3404, Gene Ontology annotations

Generation of the mature 5'-end of the tRNA, usually via an endonucleolytic cleavage by RNase P.

Identifier: GO:0001682
Synonyms: tRNA 5' leader removal
Parent terms: is a tRNA 5'-end processing
Aspect: biological process
Evidence codes: IEA electronic annotation

Genes annotated directly (1):
- CTRG_00781 (ribonuclease P/MRP protein subunit): acts upstream of or within, IEA
